# SOX2 19030024 CHIPCHIP MESC MOUSE

Organism: Mus musculus (genes given as human orthologs)
Source: ChEA3, literature ChIP-seq library
Content: genes bound by the factor in one published ChIP-seq study

Putative targets (721):
RPL3, JTB, JAM2, SLC39A14, CRMP1, CEBPG, KAT7, TAPT1, CACNG3, TMEM100, PHC1, PHGDH, SP3, PDHA1, SRSF2, GJA1, HIBADH, SLC38A2, CMPK1, RPL37, POLR1E, TRH, ARRDC2, CELSR2, MTMR4,
BCL7C, YARS2, CTF1, TTC23, UHRF2, MSH6, SETD5, DGKK, SERPINH1, KLHL1, SERINC3, OGT, SESTD1, BRINP1, SMPD2, SQLE, SLCO5A1, CSTF2, ZBTB40, ELOC, BAG6, HUWE1, DPPA3, ADAMTSL4, ANKFY1,
SNX3, SLC32A1, MYNN, VIM, CDC25B, PFKFB1, RSF1, CXCR2, UBR2, EDEM1, TRAPPC4, LDAF1, TOMM34, ARX, PEX5, RRAS, UROS, RAP2C, TBX20, PDE4A, HEY1, GTF2A1, PRMT5, GOLGA7, TESK2,
SENP6, RBBP7, IRX6, KCNA6, H3C3, ARL5A, TCEAL1, DRP2, CLTC, GPX1, CYB5R1, H2AC4, SLC25A25, VAPA, TRIM69, MTNR1A, STAG1, SPTY2D1, RPL7A, CENPU, ROBO2, SRSF9, TYW2, PBX3, IPO9,
PCDHGA12, WWC1, ZFP91, RNF6, GPSM2, PGLS, LUC7L2, RLIM, TXNL1, MYBL1, PIP4P2, ITPKB, HSD17B11, DCAF12L2, RPP38, SKAP2, DNAJC2, REEP3, ID3, HNRNPA1, CUL1, KLF2, KPNA2, FBXO5, FZD10,
NR0B1, SFPQ, XPA, IRX1, TCL1A, NOSIP, TBX5, SLC9A2, NODAL, MBOAT7, DCLRE1B, HORMAD1, TAF13, ATP6V1B1, IL9R, PINK1, IL6ST, RIGI, RIDA, TTC14, TGFBR3, GPM6A, FBXO15, ZBTB37, RAP2B,
RCC2, CASK, LUZP2, DCAF4, PMM1, OLA1, PKD1L3, ATP5IF1, ACTR2, DPH7, COLGALT2, GABRA5, RIMS2, ALG13, CENPH, NBR1, RPE, SNUPN, CCNT2, SIN3B, CCN2, HS6ST2, TBC1D5, ALG2, ARID1A,
NFE2L3, PCDHA12, STK4, HS3ST1, RHOF, AGO3, CCBE1, IDH2, CHCHD7, SMARCD1, RNF185, RCBTB1, LPXN, CENPB, G3BP1, SETD6, SRSF6, TRIB2, OLFM3, SH2D4B, POU5F1, TEC, ZBTB33, ITGA1, TTC12,
PCMTD1, RABIF, NTNG1, AFAP1, MAN1A2, DEXI, ABHD13, H3C7, PRKCI, PCM1, XPO7, RILP, H3C11, PIKFYVE, ASRGL1, BCAR1, FGFR2, HES3, KLF13, SPRY2, MCM7, KLHL2, IL13RA2, CCNA2, ITGAV,
ADSS2, LDHAL6B, PRIM2, CXCL12, PIPOX, RTP4, FZD5, ATP5MF, LPAR4, NFATC3, RAX, FBXW9, PPA2, PCDHB1, ASNS, DCK, RFC5, DDX11, NKX6-2, LSM8, NEK2, H2BC11, VPS45, SERBP1, RFK,
PTEN, CXXC4, SULT1E1, COXFA4, NAP1L1, H1-3, HEY2, GDF3, CCDC92, STK35, ARMCX1, LRRC49, PIK3CA, SLC36A4, TSLIG1, LYSMD3, AP4M1, PON3, ITGB1, HNRNPA2B1, TAF12, SSBP3, HS6ST1, BTK, DIS3L2,
GRIA3, H4C3, GLB1, RTL4, FUT9, ZFHX3, KCNJ16, MBNL3, NAT10, GLG1, TMEM60, SESN3, AGAP3, PUS3, KDM5B, KCTD18, DCLK3, KCTD12, KLHL24, CACHD1, ATP2A2, CDH12, EXTL2, BTF3L4, H2BC9,
ANKRD10, DDX6, AP3D1, MCF2, TRAPPC3, KLHL28, CD37, CCDC106, PTMA, ASB8, EPHX2, DUOXA1, ERCC5, ETFRF1, H4C12, TRIB1, ACAD11, RNF125, ZHX2, EYA1, MYO5C, RCN1, MAB21L2, BAZ2B, PLEKHG3,
AHSA2P, USP2, BASP1, RTN4, FSCN1, KRAS, ATOH8, DUSP6, ELF4, NEURL1, KLHL25, RIPK3, TWSG1, LRIT1, WNK1, LMBRD2, GNA12, ERP27, RAI2, SLC12A9, ACTRT3, NAP1L2, CNOT10, POU3F2, SNX18,
SOX17, TCEA1, KLF3, RFWD3, ZCRB1, NDUFV2, TMEM129, KANK4, SHROOM3, ATRNL1, ZBTB5, MLLT6, ZFP37, USF1, GRK6, TNFSF13B, TLNRD1, PTPRO, EIF4EBP1, EPHA3, DIDO1, KCNC1, H2BC8, SLC30A9, WDR45,
DYNC1I2, SORBS3, NIPSNAP2, ABHD11, NFIB, MXD1, OXNAD1, GPR180, KDM6B, HSPA5, MOB3C, DOCK7, CCN1, RCBTB2, FOXD2, TP53, SPRED1, GNPDA2, ARHGDIA, RNASEH1, H1-2, SH2D3C, KLF6, HNRNPL, SCGB3A1,
LRRTM1, DRC8, EBP, TOR1AIP2, GATA6, IGSF11, LTBP1, WEE1, TOB2, GLIS2, SOX2, VCP, MOB4, PRRG2, CSE1L, WDR1, H2AC11, HLTF, BRCA1, MGRN1, ATF4, NID2, SSB, NR0B2, NEFL,
TMEM74, AHCTF1, AHR, NLK, KLHL22, RELN, VWA5A, CASQ2, MTMR2, DR1, NEXN, TCF3, SNAPC5, TBX3, H3C6, DEPDC7, ADIPOR2, IDUA, YWHAG, GPAT4, PSMA1, CHORDC1, DGKQ, PPP1R2, TDRD3,
PEG10, RPS23, LPAR6, RPS9, PLXNA3, LIN7A, NFKBIA, PTGR1, MMAB, RALGPS2, POLG2, NAP1L4, SSR2, ADCY7, SLC6A2, SLC7A3, CACYBP, ZFAT, RHOB, PTP4A1, STARD7, CRLS1, OVOL2, SMARCAL1, SERPINB11,
ZFP64, AGFG2, APEX2, LIN28A, PGAP6, H2AC12, COPG2, CTDSP1, MECP2, CCDC125, C1QTNF3, PSMG2, KLF15, MESD, RERG, CHEK1, AZIN2, UBB, MRPL50, MYL11, FLRT3, PICALM, LMLN, SYNGR1, GJA9,
ETV6, HOMER2, PHOSPHO2, TPD52L2, SCML2, IFITM1, CYB561A3, SULF2, EMC2, OTUD6B, DMC1, OFD1, TMEM70, MAP3K9, EIF2AK3, H6PD, SMAD2, PAN3, TMEM170A, LARP7, CDK5R2, DUSP18, DNAJA2, UBE2W, DCAF10,
NFRKB, CBX7, ADGRL3, RPL5, PPWD1, CDCA5, ASPSCR1, RGS12, TCEAL5, TACC3, ALG3, LEF1, GPC6, CCT6A, GAPDH, FBXO42, MYCN, EXT1, SNTG2, FANCD2, ELK1, ATOX1, SLC25A15, MAN1C1, FNBP4,
IFITM2, RAB31, TRPC4AP, UBP1, REST, MED16, SIX5, VDAC1, NRBP1, ETS1, TRIM27, MPHOSPH9, SRP9, IKZF2, KCNA3, PJA1, CDK9, NUDCD2, KCNA5, BMP4, RRAGA, GSX1, COPS2, ALG9, STIP1,
BLCAP, MOBP, NACC1, AQP5, VPS37B, RSBN1, STARD3NL, GPR61, RPS19, TMUB1, DNAJB6, TSPAN13, FBXW2, COG7, ZBTB45, DOK2, LRPAP1, PLS3, HEBP1, JARID2, CRKL, FZD1, YAP1, SEC61A1, TNRC6B,
CDK8, AKTIP, ELOVL6, FDFT1, PARP12, PPP1R15B, RAVER2, TERF1, NME1, TCEAL9, SYPL2, IRX3, MRPS33, SLC30A7, MAF, GEMIN6, UBE2G2, NAGPA, ICA1, EGR1, ACP6, INO80, FGD1, DAB1, ARMC9,
PABPC5, SLX1B, TPCN1, HERPUD1, ZFP36L1, NIP7, ITGA9, PER2, MAT2B, HNRNPDL, RIF1, TBX22, ANKRD6, TMEM14A, CHFR, SKI, KCNV1, ANKRD28, PCDHB5, MGAT2, PLCE1, H3C2, MBTD1, LENG8, PROX1,
ECE1, NMB, CALB2, NDUFC1, AP1S2, RBM7, RPL12, SESN2, ONECUT1, DDX25, CSTF3, GDF6, C1D, NDUFB4, NME8, MOSPD2, COX7C, GC, SALL4, ZFYVE16, PKIA, RCL1, OPN3, IVNS1ABP, NFATC4,
H4C11, SLC12A6, LSR, GNAQ, DPPA5, FAH, GRSF1, UBXN4, CDK16, BAHD1, ZMYND19, SRPRA, TMEM164, CCDC83, PLXNB1, PRR15L, SLC35B3, MNT, MTHFD2, MALT1, LRRC47, TUBGCP2, TRIM28, RNF38, MOB1A,
DENND2D, ASF1B, COMMD4, HAND2, FBXW10, GART, GTPBP3, ING1, MAP4K4, RIMS1, SRSF1, FEM1B, LFNG, POLR3E, LSM2, ADGRA2, FBXL19, EFNB2, MNAT1, NAPB, ZNRF2
